Disease: Renin-angiotensin-aldosterone system-blocker-induced angioedema
Species: Homo sapiens
Database: Orphanet rare diseases and associated genes
Description: Renin-angiotensin-aldosterone system (RAAS)-blocker induced angioedema (RAE) is a type of acquired angioedema (AAE) characterized by acute edema in subcutaneous tissues, viscera and/or the upper airway.
Identifier: ORPHA:100057
Parent terms: is a Acquired angioedema

Associated genes (1):
- XPNPEP2 (X-prolyl aminopeptidase 2): major susceptibility factor, (not yet assessed)
